Organism: Homo sapiens
Source: Harmonizome dataset GO Biological Process Annotations 2023
Set type: biological process
Association: gene-biological process associations from curated gene annotations
Measurement: association by literature curation

Genes (14):
ACVR1 APLNR BMP2 BMPR1A BMPR2 GJA5 HEYL MDM4 NOTCH1 SLIT1 TBX20 TGFB2 TGFBR2 ZFPM1

Gene list: atrioventricular valve development
The progression of the atrioventricular valve over time, from its formation to the mature structure. (Gene Ontology, GO_0003171)
Link: http://amigo.geneontology.org/amigo/term/GO_0003171
